Organism: Xenopus tropicalis
Source: Gene Ontology annotations
Aspect: cellular component
Evidence codes: IEA electronic annotation

Genes annotated directly (2):
- LOC105945135: part of, IEA
- mocs2 (molybdenum cofactor synthesis 2): part of, IEA

GO term: molybdopterin synthase complex
A heterotetrameric protein complex that catalyses sulfur transfer from the sulfur carrier subunit of molybdopterin synthase to precursor Z to synthesize molybdopterin as part of molybdopterin cofactor (Moco) biosynthesis. In E. coli the subunits are MoaE and MoaD; in human, MOCS2B and MOCS2A. Moco biosynthesis and its constituent molecules are evolutionarily conserved.
Identifier: GO:1990140
Synonyms: molybdopterin converting factor complex; MPT synthase complex
Parent terms: is a sulfurtransferase complex
